Organism: Homo sapiens
Source: Harmonizome dataset DisGeNET Gene-Disease Associations
Set type: disease
Association: gene-disease associations curated from genetic association studies
Measurement: genetic association by data aggregation from genome-wide association and other genetic association studies

Genes (137):
H4C9, PDCD1LG2, PSG2, CD274, NFE2L2, H4C16, CCND2, NME1, PTEN, ACKR3, MVD, H4C1, NEU1, TERT, PRRX1, KRT19, PRDX1, CDKN2A, H4C6, MMP2, FOXF2, AZIN2, CTNNB1, BCL2, H4C3,
MMP9, RARB, EZH2, KCNJ3, H4C8, COL11A1, H4C13, VIM, ROMO1, MT1G, DCLK1, KISS1, CDK2, NTSR1, CCND1, RASSF1, CKAP4, ESR1, RRM1, MMP12, ABCG2, PTGS2, EFNA1, CA9, EML4,
HIF1A, S100A13, NES, FHIT, H4C4, ETFA, DCX, ERCC1, CXCL12, BRCA1, DAP, CALCR, PYCARD, DLX4, TNC, FOXA2, EGFR, S100A7A, EIF5A, TYMS, NR0B2, GAPDH, FOXC2, ENO2, H4C5,
KRAS, CDH13, HOXA5, TBK1, TP53, LYPD5, TLR3, SFTPC, EIF5A2, S100A14, CD44, FGG, IGFBP3, PTK2, GSTK1, H4C14, S100A2, PPARGC1A, CASP3, HDAC1, PLG, KDM5A, FGFR1, ERCC2, IKBKE,
SMUG1, CEACAM7, ERBB2, NEURL1, ABCB1, S100A6, DYRK2, TGFA, HOXC9, ROS1, TMSB4X, MTA1, CALR, CEACAM5, SPP1, H4C15, MDM2, SLC6A8, ITGA2B, H4C11, EPHA2, SLC1A5, MUC1, H4C12, VEGFA,
PTPN6, NKTR, NTS, SLCO6A1, H4C2, GADL1, CEACAM3, APC, ITGA11, PCDH10, ALK, HPGDS

Gene list: Non-Small Cell Lung Cancer
Link: https://www.disgenet.org/browser/0/1/0/C0278504
